Organism: Homo sapiens
Source: Enrichr library Jensen DISEASES
Set type: genes associated with a disease
Resource: http://diseases.jensenlab.org/

Genes (11):
TRRAP KAT2A TAF12 KAT2B ATG101 TAF9 ATXN7L3B AGXT SCAANT1 CRX ENY2

Gene set: Spinocerebellar ataxia type 7
